# PCM1

Organism: Homo sapiens
Source: Enrichr library BioPlex 2017
Set type: proteins that physically interact with the named protein or belong to its complex
Resource: http://bioplex.hms.harvard.edu/

Genes (25):
FAM81B CSPP1 SLC25A41 RASSF7 BIN3 IFT81 ITPRID2 CCDC183 TSPYL1 LCA5L DRC2 SPICE1 ATG14 LRRCC1 COG5 LPXN DKK3 MIS18A C6orf118 ING2 RASSF8 NECAB2 CCDC40 CCDC172 LRRC49
